Gene list: ROR1
Species: Homo sapiens
Database: Harmonizome dataset KEA Substrates of Kinases
Description: receptor tyrosine kinase-like orphan receptor 1. This gene encodes a receptor tyrosine kinase-like orphan receptor that modulates neurite growth in the central nervous system. The encoded protein is a glycosylated type I membrane protein that belongs to the ROR subfamily of cell surface receptors. It is a pseudokinase that lacks catalytic activity and may interact with the non-canonical Wnt signalling pathway. This gene is highly expressed during early embryonic development but expressed at very low levels in adult tissues. Increased expression of this gene is associated with B-cell chronic lymphocytic leukaemia. Alternative splicing results in multiple transcript variants encoding different isoforms. [provided by RefSeq, Jun 2012] (NCBI Entrez Gene Database, 4919)
Link: http://www.ncbi.nlm.nih.gov/gene/4919
Set type: kinase
Association: substrate-kinase associations from low-throughput or high-throughput phosphoproteomics data
Measurement: association by data aggregation

Genes (1):
- ROR1 (ROR family WNT receptor 1)
